Organism: Rattus norvegicus
Source: Rat Genome Database disease ontology annotations
Evidence codes: ISO sequence orthology

Genes annotated directly (1):
- Abcc6 (ATP binding cassette subfamily C member 6): ISO from ClinVar PMID:10811882

Disease: Pseudoxanthoma Elasticum, Heterozygous
Identifier: DOID:9006273
Parent terms: is a pseudoxanthoma elasticum
